microRNA set: ATG16L2
Species: Homo sapiens
Database: miEAA, miRTarBase mature

microRNAs (1):
hsa-miR-335-5p
